microRNA set: L2HGDH
Species: Homo sapiens
Database: miEAA, NPInter mature

microRNAs (7):
hsa-miR-124-3p, hsa-miR-612, hsa-miR-1285-3p, hsa-miR-1257, hsa-miR-548t-5p, hsa-miR-506-3p, hsa-miR-299-3p
